Set: PMC1571327__F6
Species: Homo sapiens
Database: Harmonizome dataset PFOCR Pathway Figure Associations 2024
Description: FGF, Wnt and Tbx3 in epithelial-mesenchymal interactions regulating mammary gland initiation (Pathway Figure Optical Character Recognition, )
Study: PMC1571327
Link: https://pfocr.wikipathways.org/figures/PMC1571327__F6.html
Set type: pathway
Association: protein-pathway associations extracted from figures in published literature
Measurement: association by literature curation

Genes (7):
FGF10 FGF4 FGF8 FGF9 FGFR1 LEF1 TBX3
